PMC6985271 F1
Homo sapiens, Enrichr library PFOCR Pathways 2023

Study: PMC6985271
Set type: genes read from a pathway figure of a published paper
Resource: https://pfocr.wikipathways.org/

Genes (9):
IFNAR1 IFNAR2 ISG15 JAK1 LSG1 SKP2 TRIM25 TYK2 USP18
